Organism: Mus musculus
Source: Gene Ontology annotations
Aspect: biological process
Evidence codes: IEA electronic annotation; ISO sequence orthology

Genes annotated directly (1):
- Acot7 (acyl-CoA thioesterase 7): involved in, IEA; ISO

GO term: palmitic acid biosynthetic process
The chemical reactions and pathways resulting in the formation of palmitic acid.
Identifier: GO:1900535
Parent terms: is a long-chain fatty acid biosynthetic process
